Extra-nuclear estrogen signaling
Homo sapiens, miEAA, miRPathDB Reactome mature

microRNAs (80):
hsa-miR-4527, hsa-miR-3157-3p, hsa-miR-302b-3p, hsa-miR-302a-5p, hsa-miR-1268a, hsa-miR-892b, hsa-miR-365a-3p, hsa-miR-145-5p, hsa-miR-203a-5p, hsa-miR-200c-3p, hsa-miR-3191-5p, hsa-miR-148a-3p, hsa-miR-155-5p, hsa-miR-200b-3p, hsa-miR-494-3p, hsa-miR-30a-5p, hsa-miR-203a-3p, hsa-miR-34a-3p, hsa-miR-1268b, hsa-miR-200a-3p, hsa-miR-1-3p, hsa-miR-29a-3p, hsa-miR-574-3p, hsa-miR-206, hsa-miR-133b,
hsa-miR-9-3p, hsa-miR-378a-3p, hsa-miR-34a-5p, hsa-miR-34c-5p, hsa-miR-656-3p, hsa-miR-139-5p, hsa-miR-4643, hsa-miR-194-5p, hsa-miR-466, hsa-miR-182-5p, hsa-miR-4639-5p, hsa-miR-1199-3p, hsa-let-7a-5p, hsa-miR-3914, hsa-miR-29c-3p, hsa-miR-224-5p, hsa-miR-585-3p, hsa-miR-181a-5p, hsa-miR-21-5p, hsa-miR-382-3p, hsa-miR-135a-5p, hsa-miR-584-5p, hsa-miR-125a-5p, hsa-miR-196b-5p, hsa-miR-429,
hsa-miR-152-3p, hsa-miR-96-5p, hsa-miR-6726-3p, hsa-miR-2861, hsa-miR-9-5p, hsa-miR-29b-3p, hsa-miR-34b-5p, hsa-miR-132-3p, hsa-miR-8080, hsa-miR-221-3p, hsa-miR-503-5p, hsa-miR-133a-5p, hsa-miR-668-3p, hsa-miR-543, hsa-miR-708-5p, hsa-miR-19a-3p, hsa-miR-451a, hsa-miR-17-5p, hsa-miR-143-3p, hsa-miR-449a, hsa-miR-448, hsa-miR-6816-3p, hsa-miR-126-3p, hsa-miR-140-5p, hsa-miR-184,
hsa-miR-222-3p, hsa-miR-376c-3p, hsa-miR-6503-5p, hsa-miR-138-5p, hsa-miR-550a-3p
